# sympathetic ganglion development

Organism: Homo sapiens
Source: Gene Ontology annotations
Aspect: biological process
Evidence codes: IEA electronic annotation; ISS sequence or structural similarity

The process whose specific outcome is the progression of a sympathetic ganglion over time, from its formation to the mature structure.

Genes annotated directly (1):
- SEMA3A (semaphorin 3A): involved in, ISS

Genes annotated directly: involved in, ISS; IEA (8):
ASCL1 CTNNB1 FZD3 INSM1 NRP1 NRP2 PHOX2B SEMA3F

Identifier: GO:0061549
Parent terms: is a ganglion development; part of sympathetic nervous system development
